Organism: Sus scrofa
Source: Gene Ontology annotations
Aspect: molecular function
Evidence codes: IBA biological aspect of ancestor; IEA electronic annotation

Genes annotated directly (1):
- ESD (esterase D): enables, IEA; IBA

GO term: S-formylglutathione hydrolase activity
Catalysis of the reaction: S-formylglutathione + H2O = formate + glutathione + H+.
Identifier: GO:0018738
Parent terms: is a thiolester hydrolase activity
